Organism: Homo sapiens
Source: Harmonizome dataset DisGeNET Gene-Disease Associations (part 2 of 2)
Set type: disease
Association: gene-disease associations curated from genetic association studies
Measurement: genetic association by data aggregation from genome-wide association and other genetic association studies

Genes, continued:
MAP3K10, MAP3K11, MAP3K14, MAP3K2, MAP3K3, MAP3K7, MAP3K8, MAP4K1, MAP4K3, MAP4K4, MAPK1, MAPK14, MAPK3, MAPK7, MAPK8, MAPK8IP2, MAPK9, MAPKAP1, MAPKAPK2, MAPRE1, MAPT, MARCHF1, MARCHF3, MARCHF8, MARCKSL1,
MARCO, MARK1, MARK2, MARS1, MARVELD1, MASTL, MB, MBD2, MBD3, MBD4, MBD5, MBL2, MCAM, MCAT, MCC, MCL1, MCM2, MCM4, MCM6, MCM7, MCOLN1, MCPH1, MCRS1, MCTS1, MDFI,
MDH1, MDH2, MDK, MDM2, MDM4, ME1, ME2, MECOM, MECP2, MED1, MED12, MED19, MED23, MED28, MEF2D, MEN1, MEOX1, MEOX2, MERTK, MESP1, MEST, MET, METAP2, METTL3, MFAP1,
MFF, MFN2, MGA, MGMT, MICA, MICB, MICOS10-NBL1, MIF, MIIP, MINDY3, MKI67, MKNK2, MKS1, MLC1, MLH1, MLKL, MLXIP, MMD, MME, MMP1, MMP10, MMP11, MMP12, MMP13, MMP14,
MMP15, MMP16, MMP19, MMP2, MMP26, MMP3, MMP7, MMP9, MMRN1, MMS19, MMUT, MOB1A, MOB4, MOK, MORC2, MOS, MOV10L1, MPG, MPHOSPH8, MPO, MPRIP, MPST, MPZL3, MRC1, MRGPRD,
MRGPRX1, MRGPRX3, MRGPRX4, MRM2, MRPL28, MRPL41, MRPL58, MS4A1, MSH2, MSH3, MSI1, MSLN, MSMB, MSR1, MSRA, MST1, MST1R, MSTO1, MT-CO1, MT-CO2, MT1A, MT1B, MT1E, MT1F, MT1G,
MT1H, MT1M, MT1X, MT3, MT4, MTA1, MTA2, MTA3, MTAP, MTBP, MTDH, MTERF1, MTERF2, MTFMT, MTHFD1, MTHFD2, MTHFR, MTHFS, MTNR1A, MTOR, MTR, MTRR, MTSS1, MTUS1, MUC1,
MUC16, MUC2, MUC4, MUC5AC, MUC5B, MUL1, MUS81, MUTYH, MVP, MXI1, MXRA5, MYB, MYBBP1A, MYBL2, MYC, MYCBP, MYCL, MYCN, MYD88, MYDGF, MYEOV, MYH11, MYH9, MYL9, MYLIP,
MYLK, MYO10, MYO6, MYOZ2, MZB1, NAA25, NAA50, NAE1, NAIF1, NAMPT, NANOG, NANOS3, NAP1L1, NAPSA, NAT1, NAT2, NBL1, NBN, NCALD, NCAM1, NCBP1, NCKAP1, NCOA3, NCOA4, NCOR1,
NCR1, NCR3, NDC1, NDC80, NDRG1, NDRG3, NDUFS1, NDUFS8, NEBL, NECAB3, NECTIN4, NEDD4, NEDD4L, NEDD9, NEFL, NEIL1, NEK2, NEK4, NEMF, NES, NET1, NEU1, NEU3, NEURL1, NEUROD1,
NF2, NFASC, NFAT5, NFATC1, NFE2, NFE2L2, NFKB1, NFKB2, NFKBIA, NGB, NGF, NHERF2, NHLH1, NHSL3, NID1, NID2, NIPBL, NIPSNAP2, NIT1, NKD1, NKTR, NKX2-1, NKX2-8, NLK, NLRP1,
NLRP2, NLRP3, NMB, NMBR, NME1, NME1-NME2, NME2, NME4, NMU, NNAT, NNMT, NNT, NOB1, NOCT, NOD2, NOL3, NOLC1, NOS1, NOS2, NOS3, NOTCH1, NOTCH2, NOTCH3, NOTCH4, NOVA1,
NOX4, NPAS2, NPM1, NPRL2, NQO1, NR0B2, NR1H2, NR1H3, NR1I2, NR1I3, NR2C2, NR2C2AP, NR2F6, NR3C1, NR4A1, NR4A3, NR5A2, NRARP, NRAS, NRG1, NRN1, NRP1, NRSN2, NSD3, NT5C2,
NT5E, NTF3, NTHL1, NTN1, NTRK1, NTRK2, NTRK3, NTS, NTSR1, NUAK1, NUCLEOLIN, NUDT1, NUF2, NUMB, NUP62, NUP98, NUPR1, NUS1, NUSAP1, NXT1, OAT, OAZ1, OBP2A, OCA2, ODC1,
OGG1, OGN, OLFM4, OLIG1, ONECUT2, OPCML, OPLAH, OPN1LW, OPRK1, OPRL1, OPRM1, OR2J3, ORAI1, ORAI3, ORM1, OSMR, OSR1, OTUB2, OTUD3, OTUD4, OTUD6B, OTUD7B, OXER1, OXTR, P2RX5,
P4HB, PABPN1, PADI1, PADI4, PAEP, PAFAH1B1, PAG1, PAGE5, PAGR1, PAH, PAK1, PAK2, PAK4, PALB2, PAOX, PAPPA, PAPSS1, PAQR3, PAQR4, PARD6A, PARK7, PARN, PARP1, PAWR, PAX5,
PAX6, PAX8, PBK, PBX1, PBX2, PC, PCBP4, PCDH10, PCDH20, PCDH7, PCDHB13, PCK2, PCLAF, PCNA, PCNX3, PCSK4, PCSK9, PDC, PDCD1, PDCD10, PDCD1LG2, PDCD2, PDCD4, PDCD6, PDCD6IP,
PDE10A, PDE3A, PDE4D, PDE5A, PDGFRA, PDGFRB, PDIA2, PDIA3, PDIA6, PDIK1L, PDK1, PDLIM7, PDPK1, PDPN, PDSS2, PDXK, PDYN, PEA15, PEBP1, PEBP4, PECAM1, PELI3, PELP1, PER1, PER2,
PER3, PEX19, PFKFB3, PFN2, PGAM1, PGAM5, PGF, PGK1, PGR, PHACTR2, PHB1, PHF20, PHF5A, PHF8, PHGDH, PHLDA2, PHLPP1, PHLPP2, PHRF1, PHTF2, PIAS1, PIAS3, PIAS4, PIDD1, PIEZO2,
PIGR, PIK3C2B, PIK3C3, PIK3CA, PIK3CB, PIK3CD, PIK3CG, PIK3R1, PIK3R2, PIK3R3, PIM1, PIN1, PINK1, PINX1, PITX1, PITX2, PIWIL1, PIWIL4, PJA2, PKD1, PKM, PKMYT1, PKNOX1, PKP2, PKP3,
PKP4, PLA2G10, PLA2G1B, PLA2G2A, PLA2G4A, PLA2G6, PLAAT4, PLAC1, PLAC8, PLAU, PLAUR, PLB1, PLBD1, PLCB3, PLCB4, PLCE1, PLCH1, PLEK2, PLG, PLK1, PLOD2, PLP2, PLSCR4, PMAIP1, PMCH,
PML, PNO1, PNOC, POGLUT1, POLA2, POLDIP2, POLE, POLK, POLR1G, POLR2A, POMC, PON1, POSTN, POTEF, POU2F1, POU3F1, POU5F1, PPA1, PPARA, PPARD, PPARG, PPARGC1A, PPBP, PPDPF, PPIA,
PPIB, PPIG, PPIP5K1, PPM1D, PPP1R11, PPP1R12C, PPP1R13B, PPP1R13L, PPP1R2C, PPP2R2A, PPP5C, PPT1, PRAME, PRAP1, PRC1, PRCC, PRDM1, PRDM14, PRDX1, PRDX2, PRDX5, PRDX6, PRG2, PRIMA1, PRKAA1,
PRKAA2, PRKAB1, PRKACG, PRKAR1A, PRKCA, PRKCB, PRKCD, PRKCI, PRKD1, PRKDC, PRKN, PRL, PRMT1, PRMT5, PRMT7, PROM1, PROP1, PROS1, PRPF31, PRPF38B, PRPF40A, PRR11, PRR13, PRRT2, PRRX1,
PRRX2, PRSS3, PRSS50, PRSS55, PRSS8, PRTN3, PSAT1, PSCA, PSG1, PSG2, PSMA4, PSMB6, PSMD10, PSMD4, PSMD7, PSMD8, PSMD9, PSME3, PSMG1, PSPH, PTAFR, PTBP1, PTCH1, PTEN, PTGDR,
PTGER2, PTGER4, PTGES, PTGES3, PTGIS, PTGR1, PTGS1, PTGS2, PTHLH, PTK2, PTK2B, PTK7, PTMA, PTN, PTOV1, PTP4A3, PTPA, PTPN1, PTPN11, PTPN13, PTPN3, PTPN4, PTPN6, PTPRA, PTPRC,
PTPRD, PTPRF, PTPRH, PTPRK, PTPRT, PTRH2, PTTG1, PTTG1IP, PTTG2, PUF60, PUM1, PXN, PYCARD, PYCR1, PYGB, QPCT, RAB11A, RAB11FIP2, RAB14, RAB17, RAB18, RAB22A, RAB25, RAB26, RAB27A,
RAB27B, RAB37, RAB38, RAB5A, RAB8A, RABEP2, RABEPK, RABGEF1, RABL3, RAC1, RAC2, RACGAP1, RACK1, RAD17, RAD18, RAD23B, RAD50, RAD51, RAD51AP1, RAD51B, RAD52, RAD9A, RAF1, RAG2, RALA,
RALBP1, RALGPS2, RANBP9, RAP1A, RAP1GDS1, RAP2B, RARA, RARB, RARRES2, RASA1, RASD1, RASGRF1, RASGRF2, RASIP1, RASSF1, RASSF10, RASSF2, RASSF3, RASSF4, RASSF5, RASSF7, RASSF8, RB1, RBAK, RBM14,
RBM14-RBM4, RBM19, RBM23, RBM3, RBM38, RBM39, RBM45, RBM5, RBM7, RBM8A, RBMS3, RBMX, RBP2, RBPJ, RBX1, RCCD1, RCN1, RDH10, RDM1, RECK, RECQL, REG1A, RELA, REN, REST,
RET, REV3L, RFC1, RFPL3, RFWD3, RFX5, RGCC, RGMB, RGN, RGS17, RGS3, RGS4, RGS6, RHEB, RHOB, RHOH, RHOJ, RHOV, RICTOR, RIF1, RIGI, RIN1, RING1, RIOK2, RIPK1,
RIPK3, RITA1, RMDN1, RMDN2, RMDN3, RNASE3, RND3, RNF111, RNF146, RNF187, RNF19A, RNF25, RNF38, RNF8, RNPS1, ROBO1, ROBO3, ROBO4, ROCK1, ROCK2, ROMO1, ROPN1L, ROR1, ROR2, RORA,
RORB, RORC, ROS1, RPA1, RPAIN, RPE65, RPL13A, RPL14, RPL17, RPL17-C18orf32, RPL19, RPL22, RPL32, RPL34, RPL36A, RPLP0, RPN2, RPS15A, RPS27A, RPS3, RPS6, RPS6KA1, RPS6KB1, RPS6KB2, RPSA,
RRAD, RRM1, RRM2, RRM2B, RSF1, RTL10, RTN4, RTN4R, RTRAF, RUNX1, RUNX2, RUNX3, RXRG, RYBP, S100A1, S100A11, S100A12, S100A13, S100A14, S100A2, S100A4, S100A6, S100A7, S100A7A, S100A8,
S100A9, S100B, SAA1, SAA2, SACK1A, SACK1B, SACK1F, SAGE1, SALL4, SAMD9, SARDH, SARNP, SART3, SAT1, SATB1, SATB2, SAXO1, SBNO1, SBNO2, SCAF1, SCAF11, SCAND3, SCD, SCGB1A1, SCGB3A1,
SCO2, SCUBE2, SCYL1, SDC4, SDF4, SDHA, SDHAF2, SDHC, SEA, SEC14L2, SEC31A, SEC61G, SEC62, SEL1L, SELE, SELENOF, SELENOP, SELENOS, SEMA3A, SEMA3B, SEMA4B, SEMA4C, SEMA4D, SEMA5A, SEMA6A,
SENP1, SEPTIN7, SERBP1, SERINC1, SERINC2, SERPINA1, SERPINA3, SERPINB2, SERPINB3, SERPINB4, SERPINB5, SERPINE1, SERPINF1, SESN2, SESN3, SET, SETD2, SETD5, SETD7, SETDB1, SEZ6L, SF3A3, SF3B3, SFN, SFRP1,
SFRP2, SFRP5, SFTPA1, SFTPA2, SFTPB, SFTPC, SFTPD, SGK1, SGMS1, SGO1, SGSM3, SH2B1, SH3GL2, SHC1, SHCBP1, SHISA3, SHMT2, SHOC2, SHOX2, SHQ1, SHTN1, SIAH2, SIGLEC9, SIK1, SIK3,
SIM2, SIN3A, SIPA1, SIRT1, SIRT2, SIRT3, SIRT4, SIRT5, SIRT6, SIRT7, SIVA1, SIX1, SIX2, SIX4, SIX6, SKAP2, SKIL, SKP2, SLAMF7, SLC10A2, SLC11A1, SLC11A2, SLC12A2, SLC12A3, SLC12A9,
SLC14A2, SLC15A1, SLC16A1, SLC16A3, SLC16A4, SLC16A7, SLC17A5, SLC19A1, SLC1A2, SLC1A5, SLC22A1, SLC22A10, SLC22A16, SLC25A1, SLC25A11, SLC25A16, SLC25A5, SLC26A2, SLC28A1, SLC29A1, SLC29A3, SLC2A1, SLC2A3, SLC2A4RG, SLC2A5,
SLC31A1, SLC34A2, SLC35F2, SLC38A3, SLC38A7, SLC39A4, SLC39A6, SLC3A2, SLC44A4, SLC46A1, SLC4A7, SLC52A2, SLC5A1, SLC5A2, SLC5A5, SLC67A1, SLC6A2, SLC6A3, SLC6A5, SLC6A8, SLC7A11, SLC7A5, SLCO1B1, SLCO1B3, SLCO6A1,
SLIT2, SLPI, SMAD1, SMAD2, SMAD3, SMAD4, SMAD5, SMAD6, SMAD7, SMARCA1, SMARCA2, SMARCA4, SMARCA5, SMARCD1, SMARCE1, SMN1, SMN2, SMO, SMPD1, SMPX, SMR3B, SMS, SMUG1, SMYD2, SNAI1,
SNAI2, SNAI3, SNAP47, SNCA, SND1, SNIP1, SNRPB, SNRPD3, SNX1, SOAT1, SOCS1, SOCS2, SOCS3, SOCS6, SOD1, SOD2, SOS1, SOS2, SOSTDC1, SOX1, SOX10, SOX13, SOX17, SOX18, SOX2,
SOX30, SOX4, SOX5, SOX6, SOX7, SOX8, SOX9, SP1, SPA17, SPAAR, SPAG5, SPAG6, SPAG9, SPARC, SPARCL1, SPATA2, SPC24, SPC25, SPEN, SPG7, SPHK1, SPHK2, SPIN1, SPINK1, SPINT1,
SPINT2, SPN, SPNS2, SPOCK1, SPOP, SPP1, SPRY2, SPRY4, SPTB, SPZ1, SQSTM1, SRA1, SRC, SRCIN1, SREBF2, SRF, SRGN, SRL, SRPK1, SRPK2, SRRM2, SRSF1, SRSF2, SRSF5, SRY,
SSBP1, SSR1, SSRP1, SST, SSTR2, SSTR4, ST13, ST6GAL1, ST8SIA2, STARD13, STARD8, STAT1, STAT2, STAT3, STAT5A, STAT5B, STAT6, STC1, STEAP1, STIM1, STIP1, STK11, STK33, STK39, STMN1,
STMN3, STOM, STOML2, STPG4, STRN4, STS, STUB1, STXBP5, STYK1, SUB1, SULF2, SUMO1, SUSD6, SUV39H1, SYBU, SYCE1L, SYCP3, SYF2, SYK, SYP, SYT1, SYT7, SYTL2, SYVN1, TAB1,
TAB3, TAC1, TACC3, TACSTD2, TADA3, TAFAZZIN, TAP1, TAPBP, TARBP1, TARBP2, TARDBP, TAT, TATDN1, TBC1D7, TBC1D9, TBK1, TBL1XR1, TBP, TBPL1, TBX1, TBX2, TBX21, TBX3, TBX5, TCEAL7,
TCF19, TCF21, TCF4, TCF7, TCF7L2, TCHP, TCN1, TCTN1, TDP1, TDP2, TEAD1, TEK, TENT5A, TERF1, TERF2, TERF2IP, TERT, TES, TESC, TESMIN, TET1, TET2, TF, TFAM, TFAP2B,
TFAP2C, TFDP1, TFE3, TFEB, TFG, TFIP11, TFPI, TFPI2, TFRC, TG, TGFA, TGFB1, TGFB2, TGFB3, TGFBI, TGFBR1, TGFBR2, TGFBR3, TGIF1, TGIF2, TGM2, TGM5, THBD, THBS1, THBS2,
THOP1, THY1, TIA1, TIAM1, TIAM2, TICAM2, TIE1, TIGAR, TIMD4, TIMELESS, TIMM50, TIMM8A, TIMP1, TIMP2, TIMP3, TINAGL1, TINCR, TIPE3, TJP1, TK1, TLK1, TLR1, TLR2, TLR3, TLR4,
TLR5, TLR9, TM4SF1, TM4SF4, TM4SF5, TM7SF2, TMED7, TMED7-TICAM2, TMEFF2, TMEM100, TMEM106B, TMEM132D, TMEM135, TMEM14A, TMEM158, TMEM17, TMEM88, TMEM97, TMPO, TMPRSS11D, TMPRSS13, TMPRSS4, TMSB10, TMSB4X, TMTC3,
TNC, TNF, TNFAIP1, TNFAIP3, TNFAIP8, TNFRSF10B, TNFRSF10C, TNFRSF10D, TNFRSF11A, TNFRSF11B, TNFRSF12A, TNFRSF13C, TNFRSF17, TNFRSF18, TNFRSF1B, TNFRSF4, TNFRSF9, TNFSF10, TNFSF11, TNFSF12, TNFSF13, TNFSF14, TNFSF4, TNFSF9, TNK2,
TNKS, TNKS2, TNNC1, TNNI1, TNNI3, TOB1, TOP1, TOP2A, TOP2B, TOP3A, TOP3B, TOPBP1, TOPORS, TP53, TP53AIP1, TP53BP1, TP53BP2, TP53I3, TP63, TP73, TPD52L1, TPM3, TPO, TPPP2, TPPP3,
TPX2, TRA2B, TRAF1, TRAF2, TRAF4, TRAF6, TRAP1, TRAT1, TREH, TREM1, TRERF1, TRIB1, TRIB3, TRIM13, TRIM14, TRIM15, TRIM16, TRIM22, TRIM24, TRIM25, TRIM27, TRIM28, TRIM29, TRIM32, TRIM33,
TRIM36, TRIM37, TRIM4, TRIM44, TRIM45, TRIM46, TRIM47, TRIM54, TRIM59, TRIM65, TRIM66, TRIM67, TRIM71, TRIM9, TRIP10, TRMO, TRMT11, TRPC1, TRPC6, TRPV3, TRPV5, TRPV6, TSC2, TSC22D1, TSHZ1,
TSLIG3A, TSN, TSPAN1, TSPAN12, TSPAN14, TSPAN18, TSPAN33, TSPAN7, TSPAN8, TTF1, TTK, TTN, TUBA1B, TUBA3C, TUBA3D, TUBA4A, TUBA4B, TUBB, TUBB2A, TUBB3, TUBB4B, TUG1, TUSC2, TUSC3, TWF1,
TWIST1, TWSG1, TXN, TXNIP, TXNRD1, TXNRD2, TYMP, TYMS, TYR, U2AF2, UBA2, UBA52, UBB, UBC, UBE2C, UBE2F, UBE2I, UBE2L3, UBE2N, UBE3A, UBE3C, UBR5, UCHL1, UCHL5, UCN,
UCN3, UCP1, UCP2, UCP3, UGCG, UGP2, UGT1A1, UGT1A7, UGT1A9, UHRF1, UHRF2, UIMC1, ULBP1, ULK1, ULK2, UMPS, UNG, UQCRFS1, URGCP, USE1, USF1, USP1, USP10, USP13, USP14,
USP15, USP17L2, USP17L24, USP17L25, USP17L26, USP17L27, USP17L28, USP17L29, USP17L30, USP22, USP25, USP27X, USP28, USP44, USP49, USP5, USP7, USP8, USP9X, UTS2R, UVRAG, VASH2, VAV2, VCAM1, VCL,
VCP, VDAC1, VDR, VEGFA, VEGFB, VEGFC, VEGFD, VHL, VIM, VIP, VPS51, VSIG1, VSIG4, VSIR, VSNL1, VSX1, VTCN1, VTI1A, VTN, VWCE, VWF, WDR1, WEE1, WIF1, WLS,
WNK1, WNK2, WNT1, WNT2B, WNT3, WNT3A, WNT5A, WNT7A, WRAP53, WT1, WTIP, WWC3, WWOX, WWTR1, XAB2, XAF1, XAGE1A, XAGE1B, XBP1, XDH, XIAP, XK, XKR6, XPA, XPC,
XPO1, XPO5, XPO6, XPR1, XRCC1, XRCC2, XRCC3, XRCC4, XRCC5, XRCC6, XXYLT1, YAF2, YAP1, YBX1, YEATS2, YEATS4, YES1, YKT6, YOD1, YPEL1, YPEL5, YTHDF1, YWHAG, YWHAZ, YY1,
ZBTB16, ZBTB20, ZBTB5, ZBTB7A, ZCCHC9, ZDHHC5, ZEB1, ZEB2, ZFHX3, ZFP36, ZFR, ZFX, ZHX2, ZMYND10, ZNF124, ZNF197, ZNF264, ZNF326, ZNF331, ZNF367, ZNF395, ZNF398, ZNF462, ZNF503, ZNF654,
ZNF668, ZNF677, ZNF703, ZNF71, ZNF746, ZNRD2, ZNRF2, ZPR1, ZSWIM5, ZYG11A, ZYX

Gene set: Non-Small Cell Lung Carcinoma
A heterogeneous aggregate of at least three distinct histological types of lung cancer, including SQUAMOUS CELL CARCINOMA; ADENOCARCINOMA; and LARGE CELL CARCINOMA. They are dealt with collectively because of their shared treatment strategy. (Experimental Factor Ontology, EFO_0003060)
Link: https://www.disgenet.org/browser/0/1/0/C0007131
